actomyosin contractile ring organization (GO:0044837)
Drosophila melanogaster, FlyEnrichr library GO Biological Process 2018

Set type: genes annotated to a Gene Ontology biological process

Genes (20):
pav sti pnut dia Sry-alpha Det CG30183 scra bond chic vib dah nullo sau lilli pbl bnk nuf polo tsr
